Phenotype: resistance to chemicals: increased (calcium dichloride)
Species: Saccharomyces cerevisiae S288C
Database: Saccharomyces Genome Database phenotype annotations
Parent terms: is a resistance to chemicals: increased

Genes whose perturbation gives this phenotype (5):
- CMK2 (calmodulin-dependent protein kinase CMK2): null, classical genetics, calcium stress tolerant relative to wt PMID:30665402; null, homozygous diploid, calcium stress tolerant relative to wt; becomes calcium sensitive at 0.4 M CaCl2 when treated with 1 PMID:30665402
- CNB1 (calcineurin regulatory subunit B): null, classical genetics, calcium stress tolerant relative to wt PMID:30665402; null, homozygous diploid, calcium stress tolerant relative to wt PMID:30665402
- ORM2 (sphingolipid homeostasis protein ORM2): null, homozygous diploid, calcium stress tolerant relative to wt; tolerance to 0.4 M CaCl2 slightly suppressed by 100 μg/ml cy PMID:30665402
- RCN1 (Rcn1p): null, homozygous diploid, calcium stress tolerant relative to wt; tolerance to 0.4 M CaCl2 slightly suppressed by 100 μg/ml cy PMID:30665402
- SIF2 (Sif2p): null, homozygous diploid, calcium stress tolerant relative to wt; tolerance to 0.4 M CaCl2 slightly suppressed by 100 μg/ml cy PMID:30665402
